Organism: Homo sapiens
Source: Probes & Drugs

Targets (4):
- CA1 (carbonic anhydrase 1): biochemical pActivity 6.05
- CA9 (carbonic anhydrase 9): biochemical pActivity 6.34
- CA2 (carbonic anhydrase 2): biochemical pActivity 6.82
- CA12 (carbonic anhydrase 12): biochemical pActivity 9.09

Compound: PD082017
